Organism: Xenopus tropicalis
Source: Alliance of Genome Resources disease annotations
Evidence codes: IEA electronic annotation

Associated genes (1):
- megf8 (multiple EGF-like-domains 8): implicated via orthology, IEA based on Megf8 (Mmu), megf8 (Dre)

Further genes annotated to more specific terms (1):
- rab23 (RAB23, member RAS oncogene family)

Disease: Carpenter syndrome
An acrocephalosyndactylia characterized by craniosynostosis, acrocephaly, obesity, syndactyly and polydactyly.
Identifier: DOID:0060234
Synonyms: ACPS 2; ACPS II; acrocephalopolysyndactyly type 2; acrocephalopolysyndactyly type II
Parent terms: is a acrocephalosyndactylia; is a syndrome
Child terms with annotated genes: Carpenter syndrome 1 (1); Carpenter syndrome 2 (1)
